Organism: Homo sapiens
Source: ChEA3 tissue library, colon
Content: genes co-expressed with the factor in samples of this tissue

Co-expressed genes (300):
PAX3 GSX2 ZIC4 PAX7 LBX1 RP11-216N14.5 SLC32A1 MEGF10 ROBO3 GDF3 TUBA1A TRAPPC13P1 UNCX CACNG7 GPR50 PTF1A MAGEL2 SOX3 TMSB15A TKTL1 IGLON5 DCX PHF21B IRX1 CELF3
HES5 PDZD4 SCRT1 TUBB2B SCRT2 TTYH1 FGFBP3 SLC6A5 LRRC4B SEMA5B NKAIN1 GPR173 PLPPR3 BTBD17 STMN4 FNDC5 CRYGEP NKAIN4 VANGL2 SLC7A3 SLC17A6 NHLH1 ELAVL3 ADGRA1 CCDC140
GAD2 CNTFR CRYGC CRYGFP TAGLN3 GPC2 DPYSL4 CRYGD NUDT10 TMEM196 MAGED4B MAP6 SYT4 PTPRZ1 CRB2 WNT7B CELSR2 MSI1 FAM181A HOXC10 ZIC1 IGFBPL1 GDAP1L1 DCC NSG2
PLP1 ACTL6B FABP7 KIF1A GNG3 APLP1 SCUBE2 SDK2 CNTN2 CRMP1 SEPTIN3 CAMKV WNT7A ARK2C SLITRK1 SOX1 POU4F1 NEUROG2 ST8SIA2 RCOR2 TMEM151B P2RX3 DPYSL5 RHBDL3 PAX6
GAP43 PCBP4 GPM6B SPSB4 CCDC160 CCDC184 BSN BEX1 MAP2 KIF5C NEUROD4 POU3F3 NHLH2 TMEM185AP1 RFX4 STMN2 FBLL1 CENPVL1 RP11-141O19.1 TFAP2B MEX3A NACAD CHRNA4 IGDCC3 KIF5A
PCDH8 SOX2 SBK1 EFNB3 SYT2 NCAN MGAT5B ATP1A3 ARHGAP33 NCAM1 C6orf118 CRABP1 PIANP LAMP5 CERS1 RND2 MLLT11 SLIT1 MAGED4 APC2 CTSLP4 RP11-546B8.6 LRRC55 FIMP1 POU3F2
ASTN1 INA STOX2 HDAC6 PAK3 ZDHHC22 RGMA BRSK1 ZNF423 MYT1 LRRN1 RAB6B NES SALL1 GDI1 AFF2 ANOS1 SYT11 FAM219A DLL3 DISP3 IRX3 NUDT11 SALL2 ELAVL4
FEZ1 KRTAP21-1 RIMS3 NEUROG1 PJA1 SMOC1 RTL5 FZD10 EPHA3 FAM131B NLGN3 PNMA8A XKR7 CTNND2 RGS8 LL0XNC01-240C2.1 OR4A11P LLGL1 MAGED1 EPHB1 LHX5 BRSK2 NAP1L3 OR7E101P SHISA7
CNIH2 MEIS3 CADM4 FGD1 TUBB3 RPL10 PRR36 KCNC1 DMRTC1B TTBK1 WASF3 ASIC4 GAREM2 CACNG4 C1QL4 GRIA2 DLG4 KRTAP10-7 GAL3ST3 ROBO2 TH ZMYM3 EFS TLCD3B KLHDC8A
PTPRS RAB3C TAFA5 MSANTD3-TMEFF1 MAPK8IP2 CSPG5 TUBB4A PCDHGB6 MAGED2 HOXB1 SRRM4 HS6ST1 PAX2 KIF3C ENO2 INSM1 IRX5 CLCN4 NREP LINGO1 C14orf132 ADCYAP1R1 ADD2 CASKIN1 NLGN2
ANKRD6 CPXM1 MRPL9P1 DNER AC009336.19 TCEAL7 KLHL1 PPFIA4 DRD2 DNAJB5 FAM171A2 PPP1R17 TUBB PABPC1L2B B4GALNT4 ARNT2 GUCA1A BOC SV2A NYAP1 SEZ6L RP3-403A15.5 NPAS3 CENPVL3 CSRNP3
MAGEE1 MTCL3 ADGRB2 FAM181B L1CAM PHC1P1 SYP ANKRD13B MCHR1 PRDM13 SLC35F1 CASTOR3P PPP1R1A CELSR3 USP11 ABAT AC104131.1 GRID2 SMIM10L2A PURG CDH4 ZCCHC12 SLC1A2 PCDHA2 FRMPD3

Transcription factor: ZIC3 (Zic family zinc finger 3)
